bile duct adenoma
Danio rerio, Alliance of Genome Resources disease annotations

A biliary tract benign neoplasm that results in a small firm white nodule with multiple bile ducts that are located in a fibrous stroma.

Identifier: DOID:5381
Synonyms: Bile Duct Adenomas; cholangioadenoma; Cholangioma; Cholangiomas
Parent terms: is a adenoma; is a Bile Duct Neoplasms
Evidence codes: IEA electronic annotation

Associated genes (1):
- braf (B-Raf proto-oncogene, serine/threonine kinase): implicated via orthology, IEA based on BRAF (Hsa)
